neuropeptide activity
Canis lupus familiaris, Gene Ontology annotations

The receptor ligand activity of any polypeptide expressed in, and secreted from a neuron.

Identifier: GO:0160041
Parent terms: is a receptor ligand activity
Child terms with annotated genes: neuropeptide hormone activity (22)
Aspect: molecular function
Evidence codes: IEA electronic annotation

Genes annotated directly (2):
- NPVF (neuropeptide VF precursor): enables, IEA
- NPS (neuropeptide S): enables, IEA

Further genes annotated to more specific terms (22):
HCRT PPY UCN3 AVP VIP ADCYAP1 VGF OXT CARTPT PYY GAL NMB ASIP AGRP NPY PRLH GRP LOC119868797 CCK QRFP GHRH NTS
